Organism: Homo sapiens
Source: TFLink, small- and large-scale evidence (part 3 of 5)

Targets, continued:
ITPKA, ITPKB, ITPKC, ITPR1, ITPR2, ITPR3, ITPRID1, ITPRID2, ITPRIP, ITPRIPL1, ITPRIPL2, ITSN1, ITSN2, IVD, IVL, IVNS1ABP, IWS1, IYD, IZUMO1, IZUMO2, IZUMO4, JADE1, JADE2, JADE3, JAG1,
JAG2, JAGN1, JAK1, JAK2, JAK3, JAKMIP1, JAKMIP2, JAM2, JAM3, JAML, JARID2, JAZF1, JCAD, JDP2, JHY, JKAMP, JMJD1C, JMJD4, JMJD6, JMJD7, JMJD8, JMY, JOSD1, JOSD2, JPH1,
JPH2, JPH3, JPH4, JPT1, JPT2, JRK, JRKL, JSRP1, JTB, JUN, JUNB, JUND, JUP, KALRN, KANK1, KANK2, KANK3, KANSL1, KANSL1L, KANSL2, KANSL3, KANTR, KARS1, KASH5, KAT14,
KAT2A, KAT2B, KAT5, KAT6A, KAT6B, KAT7, KAT8, KATNA1, KATNAL1, KATNAL2, KATNB1, KATNBL1, KATNIP, KAZALD1, KAZN, KBTBD11, KBTBD2, KBTBD3, KBTBD4, KBTBD6, KBTBD7, KBTBD8, KCMF1, KCNA1, KCNA2,
KCNA4, KCNA5, KCNA6, KCNA7, KCNAB1, KCNAB2, KCNAB3, KCNB1, KCNB2, KCNC1, KCNC2, KCNC3, KCNC4, KCND1, KCND2, KCND3, KCNE2, KCNE3, KCNE5, KCNF1, KCNG1, KCNG3, KCNG4, KCNH1, KCNH2,
KCNH3, KCNH4, KCNH6, KCNH7, KCNH8, KCNIP1, KCNIP2, KCNIP3, KCNJ11, KCNJ12, KCNJ13, KCNJ15, KCNJ2, KCNJ3, KCNJ4, KCNJ5, KCNJ5-AS1, KCNJ6, KCNJ8, KCNJ9, KCNK1, KCNK12, KCNK13, KCNK15, KCNK16,
KCNK3, KCNK4, KCNK5, KCNK6, KCNK7, KCNK9, KCNMA1, KCNMB4, KCNN1, KCNN2, KCNN3, KCNN4, KCNQ1, KCNQ2, KCNQ3, KCNQ4, KCNQ5, KCNS1, KCNS2, KCNS3, KCNT1, KCNV1, KCP, KCTD1, KCTD10,
KCTD11, KCTD13, KCTD14, KCTD15, KCTD16, KCTD17, KCTD18, KCTD19, KCTD2, KCTD20, KCTD21, KCTD3, KCTD4, KCTD5, KCTD6, KCTD7, KCTD8, KCTD9, KDELR1, KDELR2, KDELR3, KDF1, KDM1A, KDM1B, KDM2A,
KDM2B, KDM3A, KDM3B, KDM4A, KDM4B, KDM4C, KDM4D, KDM5A, KDM5B, KDM5C, KDM5D, KDM6A, KDM6B, KDM7A, KDM8, KDR, KDSR, KEAP1, KEL, KGD4, KHDC1, KHDC4, KHDRBS1, KHDRBS2, KHDRBS3,
KHK, KHNYN, KHSRP, KIAA0040, KIAA0232, KIAA0319, KIAA0319L, KIAA0513, KIAA0586, KIAA0753, KIAA0825, KIAA0930, KIAA1143, KIAA1191, KIAA1217, KIAA1328, KIAA1549, KIAA1549L, KIAA1586, KIAA1614, KIAA1671, KIAA1755, KIAA1958, KIAA2012, KIAA2013,
KICS2, KIDINS220, KIF11, KIF12, KIF13A, KIF13B, KIF14, KIF15, KIF16B, KIF17, KIF18A, KIF18B, KIF1B, KIF1C, KIF20A, KIF20B, KIF21A, KIF21B, KIF22, KIF23, KIF26A, KIF26B, KIF27, KIF2A, KIF2C,
KIF3A, KIF3B, KIF3C, KIF4A, KIF5A, KIF5B, KIF5C, KIF6, KIF7, KIF9, KIFAP3, KIFBP, KIFC1, KIFC2, KIFC3, KIN, KIRREL1, KIRREL2, KIRREL3, KIT, KITLG, KIZ, KLB, KLC1, KLC2,
KLC3, KLC4, KLF10, KLF11, KLF13, KLF14, KLF15, KLF16, KLF17, KLF2, KLF3, KLF4, KLF5, KLF6, KLF7, KLF8, KLHDC1, KLHDC10, KLHDC2, KLHDC3, KLHDC4, KLHDC7A, KLHDC8A, KLHDC8B, KLHDC9,
KLHL10, KLHL11, KLHL12, KLHL13, KLHL17, KLHL18, KLHL2, KLHL20, KLHL21, KLHL22, KLHL23, KLHL24, KLHL25, KLHL26, KLHL27, KLHL28, KLHL29, KLHL3, KLHL32, KLHL35, KLHL36, KLHL38, KLHL4, KLHL40, KLHL42,
KLHL5, KLHL6, KLHL7, KLHL8, KLHL9, KLK1, KLK10, KLK11, KLK13, KLK15, KLK2, KLK5, KLK6, KLK9, KLKB1, KLLN, KLRC1, KLRG1, KLRG2, KMO, KMT2A, KMT2B, KMT2C, KMT2D, KMT2E,
KMT5A, KMT5B, KMT5C, KNCN, KNDC1, KNL1, KNOP1, KNSTRN, KNTC1, KPLCE, KPNA1, KPNA2, KPNA3, KPNA4, KPNA5, KPNA6, KPNA7, KPNB1, KPRP, KPTN, KRABD2, KRABD3, KRABD4, KRABD5, KRAS,
KRCC1, KREMEN1, KREMEN2, KRI1, KRIT1, KRR1, KRT1, KRT10, KRT10-AS1, KRT12, KRT13, KRT14, KRT15, KRT16, KRT17, KRT18, KRT19, KRT2, KRT20, KRT23, KRT24, KRT25, KRT32, KRT33B, KRT4,
KRT5, KRT6A, KRT7, KRT71, KRT72, KRT73, KRT76, KRT79, KRT8, KRT80, KRT81, KRT86, KRT9, KRTAP1-1, KRTAP10-1, KRTAP10-12, KRTAP10-4, KRTAP10-5, KRTAP10-6, KRTAP10-7, KRTAP10-8, KRTAP10-9, KRTAP12-2, KRTAP12-3, KRTAP13-3,
KRTAP17-1, KRTAP19-2, KRTAP19-3, KRTAP19-5, KRTAP2-3, KRTAP2-4, KRTAP20-1, KRTAP20-4, KRTAP25-1, KRTAP4-2, KRTAP4-6, KRTAP5-10, KRTAP5-5, KRTAP6-1, KRTAP6-2, KRTAP7-1, KRTAP8-1, KRTCAP2, KRTCAP3, KRTDAP, KSR1, KSR2, KTI12, KTN1, KXD1,
KYAT1, KYAT3, L1CAM, L2HGDH, L3HYPDH, L3MBTL1, L3MBTL2, L3MBTL3, L3MBTL4, LACC1, LACTB, LACTB2, LACTBL1, LAD1, LAG3, LAGE3, LALBA, LAMA1, LAMA2, LAMA3, LAMA4, LAMA5, LAMB1, LAMB2, LAMB3,
LAMB4, LAMC1, LAMC2, LAMC3, LAMP1, LAMP2, LAMP3, LAMTOR1, LAMTOR2, LAMTOR3, LAMTOR4, LAMTOR5, LANCL1, LANCL2, LAP3, LAPTM4A, LAPTM4B, LAPTM5, LARGE1, LARGE2, LARP1, LARP1B, LARP4, LARP4B, LARP6,
LARP7, LARS1, LARS2, LAS1L, LASP1, LASP1NB, LATS1, LATS2, LAX1, LAYN, LBH, LBHD1, LBHD2, LBP, LBR, LBX1, LBX2, LCA5, LCA5L, LCAT, LCE2A, LCE2D, LCE3A, LCE3D, LCE4A,
LCK, LCLAT1, LCMT1, LCMT2, LCN1, LCN10, LCN12, LCN15, LCN2, LCN8, LCNL1, LCOR, LCORL, LCP1, LCP2, LCTL, LDAF1, LDAH, LDB1, LDB3, LDHA, LDHB, LDHC, LDHD, LDLR,
LDLRAD1, LDLRAD2, LDLRAD3, LDLRAD4, LDLRAP1, LDOC1, LEAP2, LEF1, LEFTY1, LEFTY2, LEKR1, LEMD1, LEMD2, LEMD3, LENEP, LENG1, LENG8, LEO1, LEPR, LEPROT, LEPROTL1, LETM1, LETM2, LETMD1, LEUTX,
LFNG, LGALS1, LGALS12, LGALS2, LGALS3, LGALS3BP, LGALS4, LGALS7, LGALS8, LGALS9, LGALSL, LGI1, LGI2, LGI3, LGI4, LGMN, LGR4, LGR5, LGR6, LHB, LHFPL1, LHFPL2, LHFPL3, LHFPL4, LHFPL5,
LHFPL6, LHPP, LHX1, LHX2, LHX3, LHX4, LHX5, LHX6, LHX8, LHX9, LIAS, LIAT1, LIF, LIFR, LIG1, LIG3, LIG4, LILRB3, LILRB4, LIM2, LIMA1, LIMCH1, LIMD1, LIMD2, LIME1,
LIMK1, LIMK2, LIMS1, LIMS2, LIN28A, LIN37, LIN52, LIN54, LIN7B, LIN7C, LIN9, LINC02898, LINC02914, LINC02961, LINC03040, LINC03042, LINGO1, LINS1, LIPA, LIPE, LIPG, LIPH, LIPJ, LIPM, LIPN,
LIPT1, LIPT2, LITAF, LITAFD, LIX1, LIX1L, LLGL1, LLGL2, LLPH, LMAN1, LMAN1L, LMAN2, LMAN2L, LMBR1, LMBR1L, LMBRD1, LMBRD2, LMCD1, LMF1, LMF2, LMLN, LMNA, LMNB1, LMNB2, LMNTD1,
LMNTD2, LMO1, LMO2, LMO4, LMO7, LMO7DN, LMOD2, LMTK1, LMTK2, LMTK3, LMX1A, LMX1B, LNP1, LNPEP, LNPK, LNX1, LNX2, LOC100505841, LOC102723971, LOC102724159, LOC102724594, LOC112694756, LOC114841037, LOC400499, LOC402624,
LOC440313, LOC441493, LOC645967, LOC730098, LONP1, LONP2, LONRF1, LONRF3, LORICRIN, LOX, LOXHD1, LOXL1, LOXL2, LOXL3, LOXL4, LPAR1, LPAR2, LPAR3, LPAR5, LPCAT1, LPCAT2, LPCAT3, LPCAT4, LPGAT1, LPIN1,
LPIN2, LPIN3, LPO, LPP, LPXN, LRAT, LRATD1, LRATD2, LRBA, LRCH1, LRCH2, LRCH3, LRCH4, LRFN1, LRFN2, LRFN3, LRFN4, LRFN5, LRGUK, LRIF1, LRIG1, LRIG2, LRIG3, LRMDA, LRP1,
LRP10, LRP11, LRP12, LRP2, LRP2BP, LRP3, LRP4, LRP5, LRP5L, LRP6, LRP8, LRPAP1, LRPPRC, LRR1, LRRC1, LRRC10B, LRRC14, LRRC15, LRRC17, LRRC20, LRRC23, LRRC24, LRRC25, LRRC27, LRRC28,
LRRC3, LRRC32, LRRC34, LRRC36, LRRC37A3, LRRC37B, LRRC38, LRRC3C, LRRC4, LRRC40, LRRC41, LRRC42, LRRC43, LRRC45, LRRC46, LRRC47, LRRC49, LRRC4B, LRRC4C, LRRC55, LRRC56, LRRC57, LRRC58, LRRC59, LRRC61,
LRRC63, LRRC7, LRRC71, LRRC73, LRRC74B, LRRC75A, LRRC75B, LRRC8A, LRRC8B, LRRC8C, LRRC8D, LRRC8E, LRRC9, LRRCC1, LRRD1, LRRFIP1, LRRFIP2, LRRIQ1, LRRIQ3, LRRK1, LRRN2, LRRN3, LRRN4, LRRN4CL, LRRTM1,
LRRTM3, LRSAM1, LRTM2, LRTOMT, LRWD1, LSAMP, LSG1, LSM1, LSM10, LSM11, LSM12, LSM14A, LSM14B, LSM2, LSM3, LSM4, LSM5, LSM6, LSM7, LSM8, LSMEM1, LSMEM2, LSP1, LSR, LSS,
LST1, LTA4H, LTAP1, LTB4R2, LTBP1, LTBP2, LTBP3, LTBP4, LTBR, LTC4S, LTF, LTN1, LTO1, LTV1, LUC7L, LUC7L2, LUC7L3, LURAP1, LURAP1L, LUZP1, LUZP2, LUZP6, LVRN, LXN, LY6D,
LY6E, LY6G5C, LY6G6E, LY6L, LY86, LY9, LY96, LYAR, LYG2, LYL1, LYLDT1, LYN, LYNX1, LYNX1-SLURP2, LYPD1, LYPD3, LYPD4, LYPD5, LYPD6, LYPD6B, LYPLA1, LYPLA2, LYPLAL1, LYRM1, LYRM2,
LYRM4, LYRM7, LYRM9, LYSET, LYSMD1, LYSMD2, LYSMD3, LYSMD4, LYST, LYVE1, LYZL4, LZIC, LZTFL1, LZTR1, LZTS2, LZTS3, M1AP, M6PR, MAB21L1, MAB21L2, MAB21L3, MAB21L4, MACC1, MACF1, MACIR,
MACO1, MACROD1, MACROD2, MACROH2A1, MACROH2A2, MAD1L1, MAD2L1, MAD2L1BP, MAD2L2, MADCAM1, MADD, MAEA, MAEL, MAF, MAF1, MAFA, MAFB, MAFF, MAFG, MAFK, MAG, MAGEA1, MAGEB2, MAGEC1, MAGEC3,
MAGED1, MAGED2, MAGEE2, MAGEF1, MAGEH1, MAGEL2, MAGI1, MAGI2, MAGI3, MAGIX, MAGOH, MAGOHB, MAGT1, MAIP1, MAK, MAK16, MAL2, MALL, MALSU1, MALT1, MAMDC4, MAML1, MAML2, MAML3, MAMLD1,
MAMSTR, MAN1A1, MAN1A2, MAN1B1, MAN1C1, MAN2A1, MAN2A2, MAN2B1, MAN2B2, MAN2C1, MANBA, MANBAL, MANEA, MANEAL, MANF, MANSC1, MAOA, MAOB, MAP1A, MAP1B, MAP1LC3A, MAP1LC3B, MAP1S, MAP2, MAP2K1,
MAP2K2, MAP2K3, MAP2K4, MAP2K5, MAP2K6, MAP2K7, MAP3K1, MAP3K10, MAP3K11, MAP3K12, MAP3K13, MAP3K14, MAP3K19, MAP3K2, MAP3K20, MAP3K21, MAP3K3, MAP3K4, MAP3K5, MAP3K6, MAP3K7, MAP3K7CL, MAP3K8, MAP3K9, MAP4,
MAP4K1, MAP4K2, MAP4K3, MAP4K4, MAP4K5, MAP6, MAP6D1, MAP7, MAP7D1, MAP7D2, MAP7D3, MAP9, MAPDA, MAPK1, MAPK10, MAPK11, MAPK12, MAPK13, MAPK14, MAPK15, MAPK1IP1L, MAPK3, MAPK6, MAPK7, MAPK8,
MAPK8IP1, MAPK8IP2, MAPK8IP3, MAPK9, MAPKAP1, MAPKAPK2, MAPKAPK3, MAPKAPK5, MAPKBP1, MAPRE1, MAPRE2, MAPRE3, MAPT, MARCHF10, MARCHF11, MARCHF2, MARCHF3, MARCHF4, MARCHF5, MARCHF6, MARCHF7, MARCHF8, MARCHF9, MARCKS, MARCKSL1,
MARCO, MARCOL, MARF1, MARK1, MARK2, MARK3, MARK4, MARS1, MARS2, MARVELD1, MARVELD2, MARVELD3, MAS1, MASP1, MASP2, MAST1, MAST2, MAST3, MAST4, MASTL, MAT1A, MAT2A, MAT2B, MATCAP1, MATCAP2,
MATK, MATN1, MATN2, MATN3, MATN4, MATR3, MAU2, MAVS, MAX, MAZ, MB, MB21D2, MBD1, MBD2, MBD3, MBD3L1, MBD4, MBD5, MBD6, MBIP, MBLAC2, MBNL1, MBNL2, MBNL3, MBOAT1,
MBOAT2, MBOAT4, MBOAT7, MBP, MBTD1, MBTPS1, MBTPS2, MC1R, MC3R, MC5R, MCAM, MCAT, MCC, MCCC1, MCCC2, MCEE, MCEMP1, MCF2L, MCF2L2, MCFD2, MCHR1, MCIDAS, MCL1, MCM10, MCM2,
MCM3, MCM3AP, MCM4, MCM5, MCM6, MCM7, MCM8, MCM9, MCMBP, MCMDC2, MCOLN1, MCOLN2, MCOLN3, MCPH1, MCRIP1, MCRIP2, MCRS1, MCTP1, MCTP2, MCTS1, MCU, MCUB, MCUR1, MDC1, MDGA1,
MDGA2, MDH1, MDH1B, MDH2, MDK, MDM2, MDM4, MDN1, MDP1, MDS2, ME1, ME2, ME3, MEA1, MEAF6, MEAK7, MECOM, MECP2, MECR, MED1, MED10, MED11, MED12, MED12L, MED13,
MED13L, MED14, MED15, MED16, MED17, MED18, MED19, MED20, MED21, MED22, MED23, MED24, MED25, MED26, MED27, MED28, MED29, MED30, MED31, MED4, MED6, MED7, MED8, MED9, MEF2A,
MEF2B, MEF2C, MEF2D, MEFV, MEGF10, MEGF11, MEGF6, MEGF8, MEGF9, MEI1, MEIG1, MEIKIN, MEIOB, MEIOC, MEIOSIN, MEIS1, MEIS2, MEIS3, MELK, MELTF, MEMO1, MEN1, MEPCE, MERTK, MESD,
MEST, MET, METAP1, METAP1D, METAP2, METRN, METRNL, METTL1, METTL13, METTL14, METTL15, METTL16, METTL17, METTL18, METTL21A, METTL22, METTL23, METTL25, METTL25B, METTL26, METTL27, METTL2A, METTL2B, METTL3, METTL4,
METTL5, METTL6, METTL8, METTL9, MEX3A, MEX3B, MEX3C, MEX3D, MFAP1, MFAP2, MFAP3, MFAP3L, MFAP4, MFF, MFGE8, MFHAS1, MFN1, MFN2, MFNG, MFRP, MFSD1, MFSD11, MFSD12, MFSD2A, MFSD2B,
MFSD6, MFSD6L, MFSD8, MGA, MGAM, MGAM2, MGARP, MGAT1, MGAT2, MGAT3, MGAT4A, MGAT4B, MGAT5, MGAT5B, MGLL, MGME1, MGMT, MGP, MGRN1, MGST1, MGST2, MGST3, MIA, MIA-RAB4B, MIA2,
MIA3, MIB1, MIB2, MICAL1, MICAL2, MICAL3, MICALL1, MICALL2, MICB, MICOS10, MICOS10-NBL1, MICOS13, MICU1, MICU2, MICU3, MID1, MID1IP1, MID2, MIDEAS, MIDN, MIEF1, MIEF2, MIEN1, MIER1, MIER2,
MIER3, MIF, MIF4GD, MIGA1, MIGA2, MIIP, MILR1, MIMS1, MIMS2, MINAR1, MINAR2, MINDY1, MINDY2, MINDY3, MINDY4, MINDY4B, MINK1, MINPP1, MIOS, MIOX, MIP, MIPEP, MIPOL1, MIR1915HG, MIR9-1HG,
MIS12, MIS18A, MIS18BP1, MISFA, MISO1, MISP, MISP3, MITD1, MITF, MIX23, MIXL1, MKI67, MKKS, MKLN1, MKNK1, MKNK2, MKRN1, MKRN2, MKRN2OS, MKRN3, MKS1, MLEC, MLF1, MLF2, MLH1,
MLH3, MLIP, MLKL, MLLT1, MLLT10, MLLT11, MLLT3, MLLT6, MLNR, MLPH, MLST8, MLX, MLXIP, MLXIPL, MLYCD, MMAA, MMAB, MMACHC, MMADHC, MMD, MME, MMEL1, MMGT1, MMP10, MMP11,
MMP14, MMP15, MMP16, MMP17, MMP19, MMP20, MMP23B, MMP24, MMP24OS, MMP25, MMP28, MMP3, MMP7, MMRN1, MMRN2, MMS19, MMS22L, MMUT, MNAT1, MND1, MNMIP1, MNS1, MNT, MNX1, MOAP1,
MOB1A, MOB1B, MOB3A, MOB3B, MOB3C, MOB4, MOCOS, MOCS1, MOCS2, MOCS3, MOG, MOGAT1, MOGAT2, MOGAT3, MOGS, MOK, MON1A, MON1B, MON2, MORC1, MORC2, MORC3, MORC4, MORF4L1, MORF4L2,
MORN1, MORN2, MORN3, MORN4, MORN5, MOSMO, MOSPD1, MOSPD2, MOSPD3, MOV10, MOV10L1, MOXD1, MPC1, MPC1L, MPC2, MPDU1, MPDZ, MPG, MPHOSPH10, MPHOSPH6, MPHOSPH8, MPHOSPH9, MPI, MPIG6B, MPLKIP,
MPND, MPP1, MPP2, MPP3, MPP7, MPPE1, MPPED1, MPPED2, MPRIP, MPST, MPV17, MPV17L2, MPZ, MPZL1, MPZL2, MPZL3, MR1, MRAP, MRAP2, MRAS, MRC2, MRE11, MREG, MRFAP1, MRFAP1L1,
MRGBP, MRGPRF, MRGPRX4, MRI1, MRM1, MRM2, MRM3, MRNIP, MRO, MROH1, MROH2B, MROH5, MROH6, MROH7, MROH8, MRPL1, MRPL10, MRPL11, MRPL12, MRPL13, MRPL14, MRPL15, MRPL16, MRPL17, MRPL18,
MRPL19, MRPL2, MRPL20, MRPL21, MRPL22, MRPL24, MRPL27, MRPL28, MRPL3, MRPL30, MRPL32, MRPL33, MRPL34, MRPL35, MRPL36, MRPL37, MRPL38, MRPL39, MRPL4, MRPL40, MRPL41, MRPL42, MRPL43, MRPL44, MRPL45,
MRPL46, MRPL47, MRPL48, MRPL49, MRPL50, MRPL51, MRPL52, MRPL53, MRPL54, MRPL55, MRPL57, MRPL58, MRPL9, MRPS10, MRPS11, MRPS12, MRPS14, MRPS15, MRPS16, MRPS17, MRPS18A, MRPS18B, MRPS18C, MRPS2, MRPS21,
MRPS22, MRPS23, MRPS24, MRPS25, MRPS26, MRPS27, MRPS28, MRPS30, MRPS31, MRPS33, MRPS34, MRPS35, MRPS5, MRPS6, MRPS7, MRPS9, MRRF, MRS2, MRTFA, MRTFB, MRTO4, MS4A14, MS4A15, MS4A3, MS4A6A,
MS4A6E, MS4A7, MSANTD1, MSANTD2, MSANTD3, MSANTD4, MSC, MSGN1, MSH2, MSH3, MSH4, MSH5, MSH6, MSI1, MSI2, MSL1, MSL2, MSL3, MSMB, MSMO1, MSMP, MSN, MSR1, MSRA, MSRB1,
MSRB2, MSRB3, MSS51, MST1, MST1R, MSTO1, MSX1, MSX2, MT-ATP6, MT-ATP8, MT-CO1, MT-CO3, MT-CYB, MT-ND1, MT-ND2, MT-ND3, MT-ND4, MT-ND4L, MT-ND5, MT-ND6, MT1A, MT1E, MT1F, MT1G, MT1H,
MT1X, MT2A, MT3, MT4, MTA1, MTA2, MTA3, MTAP, MTARC1, MTARC2, MTBP, MTCH1, MTCH2, MTCL1, MTCL2, MTCL3, MTCP1, MTDH, MTERF1, MTERF2, MTERF3, MTERF4, MTF1, MTF2, MTFMT,
MTFP1, MTFR1, MTFR1L, MTFR2, MTG1, MTG2, MTHFD1, MTHFD1L, MTHFD2, MTHFD2L, MTHFR, MTHFS, MTHFSD, MTIF2, MTIF3, MTLN, MTM1, MTMR1, MTMR10, MTMR11, MTMR12, MTMR14, MTMR2, MTMR3, MTMR4,
MTMR7, MTMR8, MTMR9, MTNAP1, MTNR1A, MTNR1B, MTO1, MTOR, MTPAP, MTPN, MTR, MTRES1, MTREX, MTRF1, MTRF1L, MTRFR, MTRNR2L1, MTRNR2L12, MTRNR2L4, MTRNR2L8, MTRR, MTSS1, MTSS2, MTTP, MTURN,
MTUS1, MTUS2, MTX1, MTX2, MTX3, MUC1, MUC12, MUC16, MUC17, MUC19, MUC2, MUC20, MUC21, MUC22, MUC4, MUC6, MUCL1, MUCL3, MUL1, MUS81, MUTYH, MVB12A, MVB12B, MVD, MVK,
MVP, MX1, MX2, MXD1, MXD3, MXD4, MXI1, MXRA7, MYADM, MYADML2, MYB, MYBBP1A, MYBL1, MYBL2, MYBPC1, MYBPC2, MYBPHL, MYC, MYCBP, MYCBP2, MYCBPAP, MYCL, MYCN, MYD88, MYDGF,
MYEF2, MYEOV, MYG1, MYH10, MYH11, MYH14, MYH2, MYH6, MYH7, MYH7B, MYH9, MYL11, MYL12A, MYL12B, MYL2, MYL3, MYL4, MYL5, MYL6, MYL6B, MYL7, MYLIP, MYLK, MYLK3, MYLK4,
MYMK, MYMX, MYNN, MYO10, MYO15A, MYO15B, MYO16, MYO18A, MYO18B, MYO19, MYO1A, MYO1B, MYO1C, MYO1D, MYO1E, MYO1F, MYO1G, MYO1H, MYO3A, MYO5A, MYO5B, MYO5C, MYO6, MYO7A, MYO9A,
MYO9B, MYOCD, MYOCOS, MYOD1, MYOF, MYOG, MYOM3, MYORG, MYOT, MYPOP, MYRF, MYRIP, MYSM1, MYT1, MYT1L, MYZAP, MZB1, MZF1, MZT1, MZT2A, MZT2B, N4BP1, N4BP2, N4BP2L1, N4BP2L2,
N4BP3, NAA10, NAA11, NAA15, NAA16, NAA20, NAA25, NAA30, NAA35, NAA38, NAA40, NAA50, NAA60, NAA80, NAAA, NAALAD2, NAALADL1, NAALADL2, NAB1, NAB2, NABP1, NABP2, NACA, NACA2, NACAD,
NACC1, NACC2, NADK, NADK2, NADSYN1, NAE1, NAF1, NAGA, NAGK, NAGLU, NAGPA, NAGS, NAIF1, NAIP, NALF1, NALF2, NAMPT, NANOS1, NANOS2, NANOS3, NANP, NANS, NAP1L1, NAP1L2, NAP1L3,
NAP1L4, NAP1L5, NAP1L6P, NAPA, NAPB, NAPEPLD, NAPG, NAPRT, NAPSA, NARF, NARS1, NARS2, NASP, NAT1, NAT10, NAT14, NAT16, NAT2, NAT9, NATD1, NAV1, NAV2, NAV3, NAXD, NAXE,
NBAS, NBDY, NBEA, NBEAL1, NBEAL2, NBL1, NBN, NBPF1, NBPF11, NBPF12, NBPF14, NBPF15, NBPF19, NBPF26, NBPF3, NBPF9, NBR1, NCALD, NCAM1, NCAM2, NCAN, NCAPD2, NCAPD3, NCAPG, NCAPG2,
NCAPH, NCAPH2, NCBP1, NCBP2, NCBP2AS2, NCBP2L, NCBP3, NCCRP1, NCDN, NCEH1, NCF2, NCK1, NCK2, NCKAP1, NCKAP1L, NCKAP5L, NCKIPSD, NCLN, NCMAP, NCOA1, NCOA2, NCOA3, NCOA4, NCOA5, NCOA6,
NCOA7, NCOR1, NCOR2, NCR2, NCR3LG1, NCS1, NCSTN, NDC1, NDC80, NDE1, NDEL1, NDFIP1, NDFIP2, NDNF, NDOR1, NDRG1, NDRG2, NDRG3, NDRG4, NDST1, NDST2, NDST3, NDST4, NDUFA1, NDUFA10,
NDUFA11, NDUFA12, NDUFA13, NDUFA2, NDUFA3, NDUFA5, NDUFA6, NDUFA7, NDUFA8, NDUFA9, NDUFAB1, NDUFAF1, NDUFAF2, NDUFAF3, NDUFAF4, NDUFAF5, NDUFAF6, NDUFAF7, NDUFAF8, NDUFB1, NDUFB10, NDUFB11, NDUFB2, NDUFB3, NDUFB4,
NDUFB5, NDUFB6, NDUFB7, NDUFB8, NDUFB9, NDUFC1, NDUFC2, NDUFC2-KCTD14, NDUFS1, NDUFS2, NDUFS3, NDUFS4, NDUFS5, NDUFS6, NDUFS7, NDUFS8, NDUFV1, NDUFV2, NDUFV3, NEB, NEBL, NECAB1, NECAB2, NECAB3, NECAP1,
NECAP2, NECTIN1, NECTIN2, NECTIN3, NECTIN4, NEDD1, NEDD4, NEDD4L, NEDD8, NEDD8-MDP1, NEDD9, NEFH, NEFM, NEGR1, NEIL1, NEIL2, NEIL3, NEK1, NEK10, NEK11, NEK2, NEK3, NEK4, NEK5, NEK6,
NEK7, NEK8, NEK9, NELFA, NELFB, NELFCD, NELFE, NELL2, NEMF, NEMP1, NEMP2, NENF, NEO1, NES, NET1, NETO1, NETO2, NEU1, NEU3, NEU4, NEURL1, NEURL1B, NEURL2, NEURL3, NEURL4,
NEUROD1, NEUROD2, NEUROD4, NEUROD6, NEUROG2, NEUROG3, NEXMIF, NEXN, NF1, NF2, NFAM1, NFASC, NFAT5, NFATC1, NFATC2, NFATC2IP, NFATC3, NFATC4, NFE2, NFE2L1, NFE2L2, NFE2L3, NFIA, NFIB, NFIC,
NFIL3, NFIX, NFKB1, NFKB2, NFKBIA, NFKBIB, NFKBID, NFKBIE, NFKBIL1, NFKBIZ, NFRKB, NFS1, NFU1, NFX1, NFXL1, NFYA, NFYB, NFYC, NGB, NGDN, NGEF, NGFR, NGLY1, NGRN, NHEJ1,
NHERF1, NHERF2, NHERF4, NHLH1, NHLRC1, NHLRC2, NHLRC3, NHLRC4, NHP2, NHS, NHSL1, NHSL2, NHSL3, NIBAN1, NIBAN2, NIBAN3, NICN1, NICOL1, NID1, NID2, NIF3L1, NIFK, NIM1K, NIN, NINJ1,
NINL, NIP7, NIPA1, NIPA2, NIPAL1, NIPAL2, NIPAL3, NIPAL4, NIPBL, NIPSNAP1, NIPSNAP2, NIPSNAP3A, NIPSNAP3B, NISCH, NIT1, NIT2, NKAIN1, NKAIN2, NKAIN3, NKAIN4, NKAP, NKAPD1, NKAPL, NKD1, NKD2,
NKIRAS1, NKIRAS2, NKPD1, NKRF, NKTR, NKX1-2, NKX2-1, NKX2-2, NKX2-3, NKX2-5, NKX2-6, NKX2-8, NKX3-1, NKX3-2, NKX6-1, NKX6-3, NLE1, NLGN1, NLGN2, NLK, NLN, NLRC5, NLRP1, NLRP12, NLRP14,
NLRP2, NLRP3, NLRP5, NLRP7, NLRP8, NLRX1, NMB, NMBR, NMD3, NME1, NME2, NME3, NME4, NME5, NME6, NME7, NME9, NMI, NMNAT1, NMNAT2, NMNAT3, NMRAL1, NMRK1, NMRK2, NMS,
NMT1, NMT2, NMU, NMUR1, NNAT, NNMT, NNT, NOA1, NOAZFP, NOB1, NOBOX, NOC2L, NOC3L, NOC4L, NOCT, NOD1, NOD2, NOG, NOL10, NOL11, NOL12, NOL3, NOL4, NOL4L, NOL6,
NOL7, NOL8, NOL9, NOLC1, NOM1, NOMO1, NOMO2, NOMO3, NONO, NOP10, NOP14, NOP16, NOP2, NOP53, NOP56, NOP58, NOP9, NOPCHAP1, NOS1, NOS1AP, NOS3, NOSIP, NOSTRIN, NOTCH1, NOTCH2,
NOTCH2NLA, NOTCH3, NOTCH4, NOTO, NOTUM, NOVA1, NOVA2, NOX1, NOX5, NOXA1, NOXO1, NPAS1, NPAS2, NPAS3, NPAS4, NPAT, NPB, NPBWR1, NPC1, NPC1L1, NPC2, NPDC1, NPEPL1, NPFF, NPFFR1,
NPHP1, NPHP3, NPHP4, NPHS1, NPHS2, NPIPB2, NPL, NPLOC4, NPM1, NPM2, NPM3, NPNT, NPPB, NPPC, NPR1, NPR2, NPR3, NPRL2, NPRL3, NPTN, NPTX1, NPTX2, NPW, NPY1R, NPY2R,
NQO1, NQO2, NR0B2, NR1D1, NR1D2, NR1H2, NR1H3, NR1H4, NR1I2, NR1I3, NR2C1, NR2C2, NR2C2AP, NR2E1, NR2E3, NR2F1, NR2F2, NR2F6, NR3C1, NR3C2, NR4A1, NR4A2, NR4A3, NR5A1, NR6A1,
NRAP, NRARP, NRAS, NRBF2, NRBP1, NRBP2, NRCAM, NRDC, NRDE2, NREP, NRF1, NRG1, NRG2, NRG3, NRG4, NRGN, NRIP1, NRK, NRL, NRM, NRN1, NRN1L, NRP1, NRP2, NRSN1,
NRSN2, NRTN, NRXN1, NRXN2, NRXN3, NSA2, NSD1, NSD2, NSD3, NSDHL, NSFL1C, NSG2, NSL1, NSMAF, NSMCE1, NSMCE2, NSMCE3, NSMCE4A, NSMF, NSRP1, NSUN2, NSUN3, NSUN4, NSUN5, NSUN6,
NSUN7, NT5C, NT5C1A, NT5C1B, NT5C1B-RDH14, NT5C2, NT5C3A, NT5C3B, NT5DC1, NT5DC2, NT5DC3, NT5DC4, NT5E, NT5M, NTAN1, NTAQ1, NTF3, NTF4, NTHL1, NTM, NTMT1, NTMT2, NTN1, NTN3, NTN4,
NTNG1, NTNG2, NTPCR, NTRK1, NTRK2, NTRK3, NTS, NTSR1, NUAK1, NUAK2, NUB1, NUBP1, NUBP2, NUBPL, NUCB1, NUCB2, NUCKS1, NUCLEOLIN, NUDC, NUDCD1, NUDCD2, NUDCD3, NUDT1, NUDT10, NUDT11,
NUDT12, NUDT13, NUDT14, NUDT15, NUDT16, NUDT16L1, NUDT17, NUDT18, NUDT19, NUDT2, NUDT21, NUDT22, NUDT3, NUDT4, NUDT4B, NUDT5, NUDT6, NUDT7, NUDT8, NUDT9, NUF2, NUFIP1, NUFIP2, NUGGC, NUMA1,
NUMB, NUMBL, NUP107, NUP133, NUP153, NUP155, NUP160, NUP188, NUP205, NUP210, NUP210L, NUP214, NUP35, NUP37, NUP42, NUP43, NUP50, NUP54, NUP58, NUP62, NUP62CL, NUP85, NUP88, NUP93, NUP98,
NUS1, NUSAP1, NUTF2, NUTM1, NVL, NWD1, NWD2, NXF1, NXF5, NXN, NXNL2, NXPE1, NXPE2, NXPE3, NXPE4, NXPH1, NXPH2, NXPH3, NXPH4, NXT1, NXT2, NYAP1, NYAP2, NYNRIN, NYX,
OAF, OARD1, OAS1, OAS2, OAS3, OASL, OAT, OAZ1, OAZ2, OAZ3, OBI1, OBSCN, OBSCN-AS1, OBSL1, OCC1, OCEL1, OCIAD1, OCIAD2, OCLN, OCRL, ODAD1, ODAD2, ODAD3, ODAD4, ODC1,
ODF1, ODF2, ODF2L, ODF4, ODR4, OFCC1, OFD1, OGA, OGDH, OGDHL, OGFOD1, OGFOD2, OGFOD3, OGFR, OGFRL1, OGG1, OGN, OGT, OIP5, OLA1, OLFM1, OLFM2, OLFM3, OLFML2A, OLFML2B,
OLFML3, OLIG2, OLIG3, OMA1, OMP, ONECUT1, ONECUT2, ONECUT3, OOEP, OOSP2, OPA1, OPA3, OPHN1, OPLAH, OPN1LW, OPN1SW, OPN3, OPN5, OPRD1, OPRL1, OPRM1, OPTC, OPTN, OR10AG1, OR10G9,
OR10S1, OR10T2, OR13G1, OR1E1, OR1F1, OR1J2, OR1L3, OR1L6, OR1N1, OR2A14, OR2A5, OR2AG1, OR2AT4, OR2B11, OR2C3, OR2F1, OR2F2, OR2H1, OR2I1, OR2L13, OR2L3, OR2L5, OR2M2, OR2M4, OR2T10,
OR2T33, OR2W3, OR2Y1, OR3A1, OR3A3, OR4D1, OR4D5, OR4E2, OR4K2, OR4X1, OR4X2, OR51B5, OR51B6, OR51D1, OR5AU1, OR5B12, OR5B2, OR5T1, OR6B3, OR6C4, OR6J1, OR6M1, OR6N2, OR6X1, OR8A1,
OR8B12, OR8B4, OR8B8, OR9A4, OR9I1, OR9Q1, ORAI1, ORAI2, ORAI3, ORC1, ORC2, ORC3, ORC4, ORC5, ORC6, ORM1, ORMDL1, ORMDL2, ORMDL3, OS9, OSBP, OSBP2, OSBPL10, OSBPL11, OSBPL1A,
OSBPL2, OSBPL3, OSBPL5, OSBPL6, OSBPL7, OSBPL8, OSBPL9, OSCAR, OSCP1, OSER1, OSGEP, OSGEPL1, OSGIN1, OSGIN2, OSM, OSMR, OSR2, OST4, OSTC, OSTF1, OSTM1, OTOA, OTOF, OTOG, OTOGL,
OTOP2, OTOR, OTOS, OTUB1, OTUB2, OTUD1, OTUD3, OTUD4, OTUD5, OTUD6A, OTUD6B, OTUD7A, OTUD7B, OTULIN, OTULINL, OTX1, OVCA2, OVGP1, OVOL1, OVOL2, OVOL3, OXA1L, OXCT1, OXER1, OXGR1,
OXLD1, OXNAD1, OXR1, OXSM, OXSR1, OXT, OXTR, P2RX1, P2RX2, P2RX3, P2RX4, P2RX5, P2RX6, P2RY1, P2RY14, P2RY2, P2RY4, P2RY6, P3H1, P3H2, P3H3, P3H4, P4HA1, P4HA2, P4HA3,
P4HB, P4HTM, PA2G4, PAAF1, PAAT, PABIR1, PABIR2, PABIR3, PABPC1, PABPC1L, PABPC4, PABPC5, PABPN1, PACC1, PACRG, PACRGL, PACS1, PACS2, PACSIN1, PACSIN2, PACSIN3, PADI2, PADI4, PADI6, PAEP,
PAF1, PAFAH1B1, PAFAH1B2, PAFAH1B3, PAFAH2, PAG1, PAGE1, PAGE2B, PAGE3, PAGE4, PAGR1, PAH, PAICS, PAIP1, PAIP2, PAIP2B, PAK1, PAK1IP1, PAK2, PAK4, PAK5, PAK6, PALB2, PALD1, PALLD,
PALM, PALM2AKAP2, PALM3, PALMD, PALS1, PALS2, PAM, PAM16, PAMR1, PAN2, PAN3, PANK1, PANK2, PANK3, PANK4, PANO1, PANX1, PAOX, PAPLN, PAPOLA, PAPOLG, PAPPA, PAPSS1, PAPSS2, PAQR3,
PAQR4, PAQR5, PAQR7, PAQR8, PAQR9, PARD3, PARD3B, PARD6A, PARD6B, PARD6G, PARG, PARK7, PARL, PARM1, PARN, PARP1, PARP10, PARP11, PARP12, PARP14, PARP16, PARP2, PARP3, PARP4, PARP6,
PARP9, PARPBP, PARS2, PARVB, PARVG, PASK, PATJ, PATL1, PATL2, PATZ1, PAWR, PAX2, PAX3, PAX4, PAX5, PAX6, PAX8, PAX9, PAXBP1, PAXIP1, PAXX, PBDC1, PBK, PBLD, PBOV1,
PBRM1, PBX1, PBX2, PBX3, PBX4, PC, PCBD1, PCBD2, PCBP1, PCBP2, PCBP3, PCBP4, PCCA, PCCB, PCDH1, PCDH10, PCDH12, PCDH15, PCDH19, PCDH20, PCDH7, PCDH8, PCDH9, PCDHA11, PCDHA13,
PCDHA2, PCDHA3, PCDHA8, PCDHAC1, PCDHAC2, PCDHB10, PCDHB11, PCDHB12, PCDHB13, PCDHB14, PCDHB16, PCDHB2, PCDHB3, PCDHB4, PCDHB5, PCDHB6, PCDHB7, PCDHB8, PCDHB9, PCDHGA1, PCDHGA10, PCDHGA11, PCDHGA12, PCDHGA2, PCDHGA3,
PCDHGA4, PCDHGA6, PCDHGA7, PCDHGA8, PCDHGB1, PCDHGB2, PCDHGB4, PCDHGB5, PCDHGB6, PCDHGB7, PCDHGC3, PCED1A, PCED1B, PCF11, PCGF1, PCGF2, PCGF3, PCGF5, PCGF6, PCID2, PCIF1, PCK1, PCK2, PCLAF, PCLO,
PCM1, PCMT1, PCMTD1, PCMTD2, PCNA, PCNP, PCNT, PCNX1, PCNX2, PCNX3, PCNX4, PCOLCE, PCOLCE2, PCP4, PCP4L1, PCSK1, PCSK1N, PCSK2, PCSK4, PCSK5, PCSK6, PCSK7, PCSK9, PCTP, PCYOX1,
PCYOX1L, PCYT1A, PCYT1B, PCYT2, PDAP1, PDCD10, PDCD11, PDCD2, PDCD2L, PDCD4, PDCD5, PDCD6, PDCD6IP, PDCD7, PDCL, PDCL3, PDE10A, PDE11A, PDE12, PDE1B, PDE1C, PDE2A, PDE3A, PDE3B, PDE4A,
PDE4B, PDE4C, PDE4D, PDE4DIP, PDE5A, PDE6A, PDE6B, PDE6D, PDE6G, PDE7A, PDE7B, PDE8A, PDE8B, PDE9A, PDF, PDGFA, PDGFB, PDGFC, PDGFD, PDGFRA, PDGFRB, PDGFRL, PDHA1, PDHB, PDHX,
PDIA2, PDIA3, PDIA4, PDIA5, PDIA6, PDIK1L, PDK1, PDK2, PDK3, PDK4, PDLIM1, PDLIM2, PDLIM4, PDLIM5, PDLIM7, PDP1, PDP2, PDPK1, PDPN, PDPR, PDRG1, PDS5A, PDS5B, PDSS1, PDSS2,
PDXDC1, PDXK, PDXP, PDZD11, PDZD2, PDZD4, PDZD7, PDZD8, PDZD9, PDZK1, PDZK1IP1, PDZRN3, PDZRN4, PEA15, PEAK1, PEAR1, PEBP1, PEBP4, PECAM1, PECR, PEDS1, PEDS1-UBE2V1, PEF1, PEG10, PEG3,
PELI1, PELI2, PELI3, PELO, PELP1, PEMT, PENK, PEPD, PER1, PER2, PER3, PERCC1, PERM1, PERP, PES1, PET100, PET117, PEX1, PEX10, PEX11A, PEX11B, PEX11G, PEX12, PEX13, PEX14,
PEX16, PEX19, PEX2, PEX26, PEX3, PEX39, PEX5, PEX5L, PEX6, PEX7, PF4, PFAS, PFDN1, PFDN2, PFDN4, PFDN5, PFDN6, PFKFB1, PFKFB2, PFKFB3, PFKFB4, PFKL, PFKM, PFKP, PFN1,
PFN2, PFN3, PFN4, PGAM1, PGAM2, PGAM4, PGAM5, PGAP1, PGAP2, PGAP3, PGAP4, PGAP6, PGBD1, PGBD2, PGBD3, PGBD4, PGBD5, PGC, PGCKA1, PGD, PGF, PGGHG, PGGT1B, PGK1, PGK2,
PGLS, PGLYRP2, PGM1, PGM2, PGM2L1, PGM3, PGP, PGPEP1, PGPEP1L, PGRMC1, PGRMC2, PGS1, PHACTR1, PHACTR2, PHACTR3, PHACTR4, PHAF1, PHAX, PHB1, PHB2, PHC1, PHC2, PHC3, PHETA1, PHF1,
PHF10, PHF11, PHF12, PHF13, PHF14, PHF19, PHF2, PHF20, PHF20L1, PHF21A, PHF21B, PHF23, PHF24, PHF3, PHF5A, PHF6, PHF7, PHF8, PHGDH, PHIP, PHKA1, PHKA2, PHKB, PHKG1, PHKG2

Transcription factor: ZNF143 (zinc finger protein 143)
